Disease: morphine dependence
Species: Drosophila melanogaster
Database: Alliance of Genome Resources disease annotations
Description: An opiate dependence that involves the continued use of morphine despite despite problems related to use of the substance.
Identifier: DOID:2560
Synonyms: morphine abuse; morphine addiction
Parent terms: is a opiate dependence
Evidence codes: IEA electronic annotation

Associated genes (20):
- Acbp1 (Acyl-CoA binding protein 1): marker via orthology, IEA based on Dbi (Rno)
- kay (kayak): implicated via orthology, IEA based on Fos (Rno)
- Arc2 (Activity-regulated cytoskeleton associated protein 2): implicated via orthology, IEA based on Arc (Rno)
- Nmdar2 (NMDA receptor 2): marker via orthology, IEA based on Grin2b (Rno)
- Nmdar1 (NMDA receptor 1): marker via orthology, IEA based on Grin1 (Rno)
- Gad1 (Glutamic acid decarboxylase 1): marker via orthology, IEA based on Gad1 (Rno)
- Dop2R (Dopamine 2-like receptor): marker via orthology, IEA based on Drd2 (Rno)
- GluRIA (Glutamate receptor IA): marker via orthology, IEA based on Gria1 (Rno) | implicated via orthology, IEA based on Gria1 (Rno); IEA based on Gria1 (Rno), Gria2 (Rno)
- AGO1 (Argonaute-1): marker via orthology, IEA based on Ago2 (Rno)
- Fas2 (Fasciclin 2): marker via orthology, IEA based on Ncam1 (Rno)
- dlg1 (discs large 1): marker via orthology, IEA based on Dlg4 (Rno)
- rl (rolled): implicated via orthology, IEA based on Mapk1 (Rno), Mapk3 (Rno)
- Octalpha2R (alpha2-adrenergic-like octopamine receptor): marker via orthology, IEA based on Adra2a (Rno)
- CCAP-R (Crustacean cardioactive peptide receptor): marker via orthology, IEA based on Npsr1 (Rno)
- GluRIB (Glutamate receptor IB): implicated via orthology, IEA based on Gria1 (Rno), Gria2 (Rno); IEA based on Gria1 (Rno) | marker via orthology, IEA based on Gria1 (Rno)
- Acbp3 (Acyl-CoA binding protein 3): marker via orthology, IEA based on Dbi (Rno)
- Fadd (Fas-associated death domain): implicated via orthology, IEA based on Fadd (Rno)
- Acbp4 (Acyl-CoA binding protein 4): marker via orthology, IEA based on Dbi (Rno)
- CrebB (Cyclic-AMP response element binding protein B): implicated via orthology, IEA based on Creb1 (Rno)
- Acbp2 (Acyl-CoA binding protein 2): marker via orthology, IEA based on Dbi (Rno)
